# Autosomal spastic paraplegia type 72 ORPHA:401849

Organism: Homo sapiens
Source: Enrichr library Orphanet Augmented 2021
Set type: genes associated with a disease
Resource: http://www.orphadata.org/

Genes (101):
- FAM171A2 (family with sequence similarity 171 member A2)
- TLCD5 (TLC domain containing 5)
- EFNB3 (ephrin B3)
- SLC35F1 (solute carrier family 35 member F1)
- TMEM59L (transmembrane protein 59 like)
- MEIS3 (Meis homeobox 3)
- CPT1C (carnitine palmitoyltransferase 1C)
- GAL3ST3 (galactose-3-O-sulfotransferase 3)
- ADGRB2 (adhesion G protein-coupled receptor B2)
- SRRM3 (serine/arginine repetitive matrix 3)
- CEND1 (cell cycle exit and neuronal differentiation 1)
- SULT4A1 (sulfotransferase family 4A member 1)
- REEP2 (receptor accessory protein 2)
- CERS1 (ceramide synthase 1)
- LRRC4B (leucine rich repeat containing 4B)
- PURG (purine rich element binding protein G)
- PNMA2 (PNMA family member 2)
- NACAD (NAC alpha domain containing)
- CLVS2 (clavesin 2)
- FSD1 (fibronectin type III and SPRY domain containing 1)
- JPH3 (junctophilin 3)
- ANK2 (ankyrin 2)
- DPF1 (double PHD fingers 1)
- RHBDL3 (rhomboid like 3)
- MTCL3 (MTCL family member 3)
- KIF1A (kinesin family member 1A)
- ABCG4 (ATP binding cassette subfamily G member 4)
- CNIH2 (cornichon family AMPA receptor auxiliary protein 2)
- POU3F2 (POU class 3 homeobox 2)
- CBARP (CACN subunit beta associated regulatory protein)
- ASPNAT (aspartate N-acetyltransferase)
- TUBB3 (tubulin beta 3 class III)
- SNAP91 (synaptosome associated protein 91)
- UNC13A (unc-13 homolog A)
- DNAJC18 (DnaJ heat shock protein family (Hsp40) member C18)
- FAXC (failed axon connections homolog, metaxin like GST domain containing)
- C2CD4C (C2 calcium dependent domain containing 4C)
- DPYSL5 (dihydropyrimidinase like 5)
- ZCCHC12 (zinc finger CCHC-type containing 12)
- BRSK2 (BR serine/threonine kinase 2)
- MAPK8IP1 (mitogen-activated protein kinase 8 interacting protein 1)
- PIANP (PILR alpha associated neural protein)
- ARNT2 (aryl hydrocarbon receptor nuclear translocator 2)
- TMEM35A (transmembrane protein 35A)
- MAP1B (microtubule associated protein 1B)
- RND2 (Rho family GTPase 2)
- LARP6 (La ribonucleoprotein 6, translational regulator)
- FAM171B (family with sequence similarity 171 member B)
- SLC8A2 (solute carrier family 8 member A2)
- CLIP3 (CAP-Gly domain containing linker protein 3)
- C1QL1 (complement C1q like 1)
- RIMS4 (regulating synaptic membrane exocytosis 4)
- KCNC1 (potassium voltage-gated channel subfamily C member 1)
- FBLL1 (fibrillarin like rRNA 2'-O-methyltransferase 1)
- APLP1 (amyloid beta precursor like protein 1)
- GDF1 (growth differentiation factor 1)
- FAM43B (family with sequence similarity 43 member B)
- ABI2 (abl interactor 2)
- NCAN (neurocan)
- EFR3B (EFR3 homolog B)
- SNCB (synuclein beta)
- RASL10B (RAS like family 10 member B)
- PHF21B (PHD finger protein 21B)
- SV2A (synaptic vesicle glycoprotein 2A)
- RCOR2 (REST corepressor 2)
- ZDHHC22 (zDHHC palmitoyltransferase 22)
- TMEM179 (transmembrane protein 179)
- CHN1 (chimerin 1)
- KCNQ2 (potassium voltage-gated channel subfamily Q member 2)
- DPYSL4 (dihydropyrimidinase like 4)
- KIF5A (kinesin family member 5A)
- GAP43 (growth associated protein 43)
- MAPK8IP2 (mitogen-activated protein kinase 8 interacting protein 2)
- TUBB2B (tubulin beta 2B class IIb)
- CACNG7 (calcium voltage-gated channel auxiliary subunit gamma 7)
- DZIP1 (DAZ interacting zinc finger protein 1)
- MYL6B (myosin light chain 6B)
- MGAT5B (alpha-1,6-mannosylglycoprotein 6-beta-N-acetylglucosaminyltransferase B)
- TMEM151B (transmembrane protein 151B)
- CDK5R2 (cyclin dependent kinase 5 regulatory subunit 2)
- MPP2 (MAGUK p55 scaffold protein 2)
- TAGLN3 (transgelin 3)
- CRMP1 (collapsin response mediator protein 1)
- KIF3C (kinesin family member 3C)
- TMEFF1 (transmembrane protein with EGF like and two follistatin like domains 1)
- NDRG4 (NDRG family member 4)
- NYAP1 (neuronal tyrosine phosphorylated phosphoinositide-3-kinase adaptor 1)
- CAMKV (CaM kinase like vesicle associated)
- SCRT1 (scratch family transcriptional repressor 1)
- CSPG5 (chondroitin sulfate proteoglycan 5)
- CASKIN1 (CASK interacting protein 1)
- INA (internexin neuronal intermediate filament protein alpha)
- FMN2 (formin 2)
- NKAIN1 (sodium/potassium transporting ATPase interacting 1)
- ATRNL1 (attractin like 1)
- ADAM11 (ADAM metallopeptidase domain 11)
- PNMA8A (PNMA family member 8A)
- MORN4 (MORN repeat containing 4)
- TCEAL7 (transcription elongation factor A like 7)
- ASTN1 (astrotactin 1)
- BRSK1 (BR serine/threonine kinase 1)
